Organism: Homo sapiens
Source: Harmonizome dataset Pathway Commons Protein-Protein Interactions
Set type: interacting protein
Association: protein-protein associations from low-throughput or high-throughput protein-protein interaction data
Measurement: association by data aggregation

Genes (14):
RBFOX2, C1orf94, PRMT2, LENG8, IL16, NEDD9, VASP, NCKIPSD, NIF3L1, PEF1, EYA2, SORBS3, EWSR1, RBFOX1

Set: DMRTB1
DMRT-like family B with proline-rich C-terminal, 1.  (NCBI Entrez Gene Database, 63948)
Link: http://www.ncbi.nlm.nih.gov/gene/63948
